# Tfap2a (transcription factor AP-2, alpha) (part 5 of 5)

Organism: Mus musculus
Source: UniBind robust binding sites
Method: ChIP-seq peaks with a well-placed motif match, within 1000 bases of a transcription start site; from most of the collection's experiments

Genes with a site, most supported first, continued:
Fbxl16, Jmjd8, Wdr90, D630044L22Rik, Rab11fip3, Bnip1, Gm17382, Syngap1, Gm50295, Nudt3, Mapk14, Srsf3, Gm16196, Trp53cor1, ENSMUSG00000117050, Cpne5, Ppil1, Gm50068, ENSMUSG00000117592, Fgd2, Ccdc167, ENSMUSG00000117434, Zfand3, Gm50019, Gm50245,
Pde9a, Gm38099, Gm50455, Gm49999, Hsf2bp, Gm50051, Zfp563, Gm20507, Tapbp, Gm19412, Brd2, Gm50336, H2-DMa, Tsbp1, ENSMUSG00000082103, Rnf5, Egfl8, Hspa1b, Abhd16a, Tubb5, Gnl1, Prr3, Gm20391, ENSMUSG00000092317, Gm20453,
Cd2ap, ENSMUSG00000117011, Cdc5l, B230354K17Rik, Nfkbie, Mymx, Gm25008, Gm41584, Polr1c, Yipf3, Lrrc73, Cul9, Ppp2r5d, Pex6, Ptcra, Ccnd3, Usp49, Frs3, Gm21981, Trem3, Nfya, Oard1, Daam2, Kif6, Tbc1d5,
ENSMUSG00000103753, Kat2b, Sh3gl1, Chaf1a, Plin4, Sema6b, Uhrf1, Rpl36, Rfx2, Khsrp, Gpr108, Gm24730, Rab31, Ankrd12, Rab12, Lama1, ENSMUSG00000117193, Epb41l3, ENSMUSG00000073374, Dlgap1, Gm49902, Gm18738, Ndc80, Mettl4-ps1, ENSMUSG00000117096,
E330032C10Rik, ENSMUSG00000090168, Gm24475, Srd5a2, Rasgrp3, Gm26124, Fez2, Qpct, Gm37555, Gm49985, Arhgef33, Gm10190, Tmem178, Pkdcc, Rpl21-ps7, ENSMUSG00000088193, Prepl, Camkmt, Prkce, Stpg4, Calm2, Gm26005, Gm30794, ENSMUSG00000117361, Kcnk12,
Ppp1r21, Ston1, Gm1976, Zeb1, ENSMUSG00000063087, ENSMUSG00000103138, Gm37148, Greb1l, Mib1, Mir1901, Gprasp3, Riok3, Lama3, Ttc39c, Gm50063, Impact, 4933424G05Rik, Gm50035, Cdh2, Dsc1, B4galt6, ENSMUSG00000086287, Zscan30, Zfp35, Celf4,
Gm50060, Wdr33, Ercc3, ENSMUSG00000117730, Gm6052, Fam13b, Etf1, ENSMUSG00000117727, Eif4ebp3, Ndufa2, Ik, ENSMUSG00000065145, Hdac3, Pcdh12, Fgf1, Yipf5, Prelid2, Pou4f3, Stk32a, Spink12, Gm10542, Mcc, ENSMUSG00000118074, ENSMUSG00000086600, Hsd17b4,
Chsy3, Smim3, Slc6a7, Hmgxb3, Bvht, Mir145a, Afap1l1, Fbxo38, Spink10, Gm50352, Gm50368, Oacyl, Rax, Gm50142, Pmaip1, Tubb6, Prelid3a, ENSMUSG00000117891, Dcc, ENSMUSG00000076941, Mro, Mbd1, Cfap53, ENSMUSG00000098305, Zbtb7c,
ENSMUSG00000118294, Ier3ip1, ENSMUSG00000117732, Pias2, Pard6g, ENSMUSG00000097593, Ctdp1, Gm50209, Gm50211, ENSMUSG00000117842, Gm50413, Zfp407, Cndp1, Timm21, Fbxo15, ENSMUSG00000082848, Aldh3b1, ENSMUSG00000024869, Gm16312, Nudt8, 4833408A19Rik, Doc2g, ENSMUSG00000097233, Carns1, Syt12,
Rce1, Sptbn2, Ctsf, Catsper1, Efemp2, Snx32, Rnaseh2c, Ehbp1l1, Gm16538, Slc25a45, Tigd3, Dpf2, Gm42067, Cdc42ep2, Vps51, ENSMUSG00000084742, Cdc42bpg, ENSMUSG00000052188, Prdx5, Catsperz, Macrod1, Flrt1, ENSMUSG00000099923, Spindoc, Atl3,
Plaat3, ENSMUSG00000118280, ENSMUSG00000087830, Nxf1, B3gat3, Eef1g, Ahnak, Mir6993, Myrf, ENSMUSG00000118330, Mrpl16, ENSMUSG00000086213, Gna14, Pcsk5, Trpm6, Rorb, Anxa1, Mamdc2, ENSMUSG00000117788, Insl6, Rln1, Mlana, Gm50373, Gldc, ENSMUSG00000058816,
Papss2, Pten, Ch25h, Gm26902, Lipa, Gm25611, A830019P07Rik, ENSMUSG00000117990, Kif11, ENSMUSG00000118335, Plce1, Pdlim1, Sorbs1, Blnk, Tll2, Pik3ap1, Frat2, Pgam1, Pi4k2a, Gm25216, Bloc1s2, Scd3, Scd2, Scd1, Gm35460,
ENSMUSG00000117823, Sema4g, Mrpl43, Twnk, Gm29594, Nolc1, Trim8, Arl3, Nt5c2, Ina, Neurl1a, Sh3pxd2a, Gm50402, Mir6715, Zdhhc6, Vti1a, ENSMUSG00000117827, Gm22271, Gm32441, Adrb1, Tdrd1, 4930449E18Rik, Mir5623, Sfxn4, Rpp38,
Meig1, Fam107b, Gm13185, ENSMUSG00000087355, Prpf18, ENSMUSG00000080820, Gm13216, Upf2, Echdc3, Celf2, Gata3, Taf3, ENSMUSG00000103570, Gm36932, Gm37520, Itga8, E030013I19Rik, Gm37255, ENSMUSG00000099246, Cubn, Trdmt1, St8sia6, Nebl, Gm13376, Gm13377,
Gad2, Abi1, Hnmt, Gm13415, Nelfb, Tubb4b, Rnf224, Grin1, Man1b1, Clic3, Ccdc183, Fcnaos, ENSMUSG00000118473, Lcn5, Bmyc, Kcnt1, Camsap1, Lhx3, Sec16a, 0610009E02Rik, Dipk1b, Snora17, Snhg7os, Med22, Rpl7a,
Adamtsl2, Dbh, Sardh, AA645442, Col5a1, ENSMUSG00000085766, Cfap77, Setx, Coq4, Trub2, Cercam, ENSMUSG00000039798, Odf2, Sptan1, Kyat1, Ier5l, Cstad, ENSMUSG00000075416, 1700001O22Rik, Fibcd1, Aif1l, Gm13442, Pomt1, Bbln, Slc25a25,
Eng, Ttc16, Ptrh1, Cfap157, Angptl2, ENSMUSG00000093138, Psmd5, Gm24905, Traf1, Gsn, Gm43761, ENSMUSG00000106994, Ptgs1, Zeb2, Gm13470, Kif5c, ENSMUSG00000085357, Cacnb4, Stam2, Cytip, Acvr1c, Acvr1, Upp2, Ly75, Itgb6,
Ifih1, Gca, Gm13590, ENSMUSG00000087702, ENSMUSG00000109667, Cers6, Nostrin, G6pc2, Phospho2, Cfap210, Dync1i2, ENSMUSG00000084794, Itga6, Rapgef4, Hoxd12, Hoxd10, ENSMUSG00000104570, Gm28230, Hoxd4, Mtx2, ENSMUSG00000082152, Prkra, Zfp385b, Cwc22, Gm14469,
Itga4, Cerkl, Frzb, Fam171b, Selenoh, Zdhhc5, Ube2l6, Ssrp1, P2rx3, ENSMUSG00000080752, Agbl2, Rapsn, Slc39a13, Pacsin3, Arfgap2, Lrp4, Arhgap1, Zfp408, Creb3l1, Mapk8ip1, Tspan18, Alkbh3, Slc1a2, Apip, Pdhx,
Elf5, Cd59b, Cd59a, Cstf3, Tcp11l1, Prrg4, Lin7c, Gm13940, Ryr3, D330050G23Rik, ENSMUSG00000099470, Pak6, Ankrd63, Chst14, Rhov, Vps18, Rpap1, Gm28042, ENSMUSG00000087458, Jmjd7, Pla2g4b, Tmem87a, Ganc, Ubr1, Ckmt1,
Ell3, Serf2, Spg11, Slc12a1, Cops2, Galk2, Dusp2, Mall, Gm29010, Anapc1, Fbln7, Polr1b, Ckap2l, Gm14023, Gm25703, Ddrgk1, Atrn, ENSMUSG00000085566, Spef1, Cdc25b, Adra1d, Gm39938, Prnp, Prn, Gm14052,
Gm14099, ENSMUSG00000086450, Kif16bos, Snrpb2, Gm26165, Gm11688, Zfp133-ps, Slc24a3, Gm11763, ENSMUSG00000001768, Crnkl1, Cfap61, Napb, Gm38221, Zfp120, Apmap, Ninl, Snph, Tmem74bos, Tmem74b, Psmf1, Scrt2, Trib3, 6820408C15Rik, Zcchc3,
Defb23, Defb26, Defb28, Defb36, Rem1, Id1, Dusp15, Kif3b, Commd7, Cdk5rap1, Gm14215, ENSMUSG00000084897, Ggt7, Rbm39, Phf20, Epb41l1, 1700060C20Rik, Gm25187, Ppp1r16b, Gm29229, Gm11451, Stk4, Rbpjl, Matn4, Spint5,
Elmo2, Gm11465, Gm11468, Gm14268, ENSMUSG00000089145, Cse1l, Ptpn1, Nfatc2, Gm14261, ENSMUSG00000086348, 4930470P17Rik, Dok5, Bmp7, Rab22a, Ppp4r1l-ps, Mir6340, Gm20721, Gm14403, Zfp971, Phactr3, Ppp1r3d, Fam217b, Cdh4, Gm17180, Lama5,
Rbbp8nl, ENSMUSG00000088334, Mir124a-3, ENSMUSG00000098051, Chrna4, Stmn3, Zgpat, Arfrp1, Tpd52l2, Uckl1os, Zfp512b, ENSMUSG00000103245, Pkia, Gm37616, Zfand1, Ralyl, ENSMUSG00000102215, Lrrcc1, Rbis, Ca13, Cp, Gm26040, Mir466q, Mannr, Gm38197,
Mecom, Gm38080, Prkci, Zmat3, Pik3ca, Zfp639, Ttc14, Atp11b, Mccc1, Mccc1os, Gm43079, Exosc9, Fgf2, Gm5148, Gm42752, Gm20755, ENSMUSG00000105516, ENSMUSG00000086181, ENSMUSG00000102715, Mgarp, Naa15, Mgst2, Gm43804, ENSMUSG00000085174, Postn,
Smad9, ENSMUSG00000077710, Wwtr1, ENSMUSG00000102564, ENSMUSG00000103502, Slc33a1, ENSMUSG00000103513, Gm5847, Rsrc1, ENSMUSG00000102677, Gm35584, Kpna4, Gm17214, Nmd3, Sptssb, Golim4, Ppid, Etfdh, 4930579G24Rik, Glrb, Rbm46, ENSMUSG00000102595, Gm10710, Mnd1, Trim2,
Dclk2, Kirrel1, Etv3, Arhgef11, Nes, Naxe, Ttc24, Tmem79, Mir7011, Mir1905, ENSMUSG00000093390, Rit1, ENSMUSG00000104333, Rusc1, Pklr, Gba1, Mir92b, Muc1, Slc50a1, Efna4, ENSMUSG00000097004, Adam15, Adar, Il6ra, Gm42809,
Ltap1, Ubap2l, Gm53012, Slc39a1, Npr1, Snapin, Chtop, S100a2, Gm42674, Gm29950, Gm43401, Pogz, Prune1, Arnt, Golph3l, Gm42671, Tars2, Rprd2, Ciart, Mtmr11, Sv2a, ENSMUSG00000097041, ENSMUSG00000087610, Polr3gl, Lix1l,
Rbm8a, 6330549D23Rik, Pex11b, Gm42957, Cd160, Gphr, Gja5, Chd1l, Gm43075, Zfp697, Gm22341, Gm24216, Spag17, Gdap2, Wdr3, Gm42939, Mab21l3, Slc22a15, Bcas2, Ptpn22, Rsbn1, Phtf1, Phtf1os, Gm23077, ENSMUSG00000022187,
ENSMUSG00000104973, Gm29560, Gm24223, ENSMUSG00000089999, Cttnbp2nl, Rap1a, Gm5279, Kcnc4, ENSMUSG00000089664, Gnai3, Cyb561d1, Sypl2, ENSMUSG00000105961, Celsr2, Cfap276, Elapor1, ENSMUSG00000092718, Henmt1, ENSMUSG00000051638, Eeig2, Slc25a24, Gm19391, Ntng1, Slc30a7, Gm9353,
ENSMUSG00000106455, Gm9361, Dnttip2, Pde5a, Mettl14, Gm42510, Ugt8a, ENSMUSG00000104888, Tifa, ENSMUSG00000105550, 6330410L21Rik, Pla2g12a, Sec24b, Col25a1, Lef1, Lef1os1, Hadh, Aimp1, Tbck, Ppa2, Gm43254, Gm30484, Bdh2, Gm43356, Ddit4l,
H2az1, ENSMUSG00000105676, Dapp1, Trmt10a, Mttp, Adh7, Gbp3, Gm2574, 4930519L02Rik, Rpl9-ps8, Sh3glb1, Col24a1, Lpar3, Ctbs, Ttll7, Gm43573, Ptgfr, Gm43618, Nexn, Rabggtb, ENSMUSG00000065463, Gm43400, Gm38139, Gm43527, Ptger3,
Lrrc7, Tmem68, Tgs1, Bpnt2, Gm24337, Fam110b, Sdcbp, Nsmaf, Tox, Dpy19l4, Rad54b, Gem, ENSMUSG00000080663, Gm11837, Ripk2, Parail, Rmdn1, Ttpa, Ggh, Ccnc, Tstd3, Usp45, Faxc, Pou3f2, Mms22l,
Manea, ENSMUSG00000087049, Akirin2, Cfap206, Platr9, Gm12361, Aqp3, Sigmar1, Galt, Dnajb5, ENSMUSG00000087142, ENSMUSG00000085351, Hrct1, Glipr2, ENSMUSG00000084274, Mir5106, Pax5, Trmo, Tgfbr1, ENSMUSG00000098999, ENSMUSG00000098518, Tmeff1, ENSMUSG00000096476, Smc2, Smc2os,
Nipsnap3a, Zfp462, Elp1, Abitram, Tmem245, Gm12530, Ptpn3, Hsdl2, Slc31a1, Fkbp15, Rnf183, Hdhd3, ENSMUSG00000085223, Kif12, Atp6v1g1, Tnfsf15, Pappa, ENSMUSG00000099334, Gm26379, Tyrp1, Mpdz, Cntln, Focad, ENSMUSG00000094498, Gm13283,
Gm13284, Gm12610, ENSMUSG00000084939, Fggy, ENSMUSG00000085710, 0610025J13Rik, ENSMUSG00000090718, I0C0044D17Rik, Gm37556, Alg6, Itgb3bp, Ak4, Pde4b, Gm12710, Fyb2, Plpp3, Usp24, Bsnd, Pars2, 4933424M12Rik, Lrp8, Lrp8os3, Czib, Slc1a7, Zyg11b,
Gpx7, Orc1, Prpf38a, Calr4, Elavl4, Bend5, Trabd2b, Gm12830, Cmpk1, Gm24045, ENSMUSG00000028698, Mutyh, Toe1, ENSMUSG00000086417, Plk3, Atp6v0b, Ipo13, Gm23382, Ptprf, Ebna1bp2, Cfap57, Slc2a1, Gm12868, Cldn19, Guca2a,
Scmh1, Gm8439, Gm45579, Gm23540, Gm12890, Mfsd2a, ENSMUSG00000086443, Ppie, Hpcal4, Macf1, 4933427I04Rik, ENSMUSG00000086275, ENSMUSG00000084757, Pou3f1, ENSMUSG00000098760, Sf3a3, Gm12915, Mtf1, Dnali1, Snip1, Mrps15, Thrap3, Ago4, Zmym6, Tmem35b,
Gjb5, Hpca, Yars1, S100pbp, Rbbp4, Zbtb8os, Zbtb8a, Kpna6, Tinagl1, Nkain1, ENSMUSG00000084869, Eya3, Fgr, Wasf2, Sytl1, Tent5b, Gpn2, Crybg2, Ubxn11, Cep85, Zfp593os, Paqr7, Aunip, Syf2, ENSMUSG00000081136,
Nipal3, Cnr2, ENSMUSG00000088614, Id3, ENSMUSG00000101493, ENSMUSG00000078519, Cda, Htr6, ENSMUSG00000110296, Nbl1, Micos10, Mir7020, Fbxo42, ENSMUSG00000103366, ENSMUSG00000085395, Epha2, Fblim1, Slc25a34, Ddi2, Fhad1os1, Gm13053, Prdm2, Miip, Fv1, Plod1,
Nppb, Mthfr, Clcn6, Disp3, Ubiad1, Gm23303, Mtor, Pgd, H6pd, Ca6, Rere, Park7, Klhl21, Lrrc47, Tprg1l, ENSMUSG00000084987, Hes5, Pank4, Plch2, Fndc10, Mxra8, Mxra8os, Gm16008, AW011738, Perm1,
Akap9, Wdr46-ps, Fzd1, Cdk14, Gtpbp10, Cfap69, Steap2, Sri, Adam22, Gm42676, Cacna2d1, Speer4f2, Magi2, 4921504A21Rik, Gsap, Armc10, Fbxl13, ENSMUSG00000081242, Orc5, 6030443J06Rik, Gm42951, ENSMUSG00000106269, 5031425E22Rik, Srpk2, Klhl7,
ENSMUSG00000086769, Nub1, Rheb, Gm26608, Rnf32, Il6, Tyms, Selenoi, Gm43755, Cimip2c, Kcnk3, Dpysl5, Agbl5, Ost4, Preb, Ift172, ENSMUSG00000088514, Fosl2, Gm43312, Gm43852, Gm43695, Depdc5, Slc5a1, Slbp, ENSMUSG00000106834,
Nicol1, Tnip2, Sh3bp2, Gm22847, Rgs12, Dok7, Trmt44, 4931431C16Rik, Ablim2, D5Ertd579e, Gm43762, Zfp518b, Gm43020, Fgfbp1, Ncapg, 1600023N17Rik, Gm43092, ENSMUSG00000029089, Sepsecs, Pi4k2b, Zcchc4, Sel1l3, Stim2, Gm42481, Gm43045,
Gm43837, Nsun7, Gm43792, Gm43282, Bend4, ENSMUSG00000097840, ENSMUSG00000106832, Kctd8, ENSMUSG00000093129, Gm42569, Ociad2, Snora26, Dancr, Gm43416, Lnx1, ENSMUSG00000085657, Gm42803, Kit, Kdr, Tmem165, Tecrl, Epha5, Gm43638, Sult1d1, Mir3969,
Gm43432, Dck, Adamts3, Afm, Cxcl1, Areg, Btc, U90926, Mir1961, Gm43145, Bmp3, Prkg2, Tmem150c, Gm43510, Coq2, Abraxas1, Gm43514, Nkx6-1, Arhgap24, Ptpn13, Gm42620, Gm43547, Klhl8, ENSMUSG00000097877, Lrrc8b,
ENSMUSG00000105826, ENSMUSG00000085771, ENSMUSG00000084878, Hfm1, Gfi1, Rpl5, Pde6b, Slc49a3, Gm15446, Ankle2, ENSMUSG00000104970, Lrcol1, Gm42596, Ddx51, Noc4l, Gm42778, Cryba4, Crybb1, Srrd, Hps4, Grk3, Gm43246, ENSMUSG00000104576, Gm43336, Ung,
Acacb, Myo1h, Fam222a, Trpv4, Git2, Ankrd13a, 4930515G01Rik, ENSMUSG00000094377, ENSMUSG00000096243, ENSMUSG00000081282, Ksr2, Tesc, Rnft2, Rbm19, Ddx54, Rita1, Gm15749, Ptpn11, Rpl6, Gm26205, Acad10, Brap, Gm15842, Arpc3, Atp2a2,
Morn3, Rhof, Cfap251, Bcl7a, ENSMUSG00000087336, Gm23458, Diablo, Gm37939, Ogfod2, ENSMUSG00000085433, Pitpnm2, Snrnp35, Atp6v0a2, Dhx37, Tmem132b, Stx2, Sfswap, ENSMUSG00000104873, Chchd2l2, Vkorc1l1, Caln1, Gm42992, Gm42885, ENSMUSG00000072573, Stx1a,
ENSMUSG00000106913, Polr2j, Ap1s1, Trim56, Ache, Gm42456, Slc12a9, ENSMUSG00000106237, Mir6418, Pcolce, Gm36266, Nyap1, Cyp3a13, Azgp1, Gm29127, Nxpe5, Lamtor4, Zfp68, Gm42815, Pdgfa, 6330403L08Rik, Get4, Adap1, C130050O18Rik, Zfand2a,
ENSMUSG00000087248, Lfng, Gm43703, Gm43557, Fscn1, ENSMUSG00000104836, Gm7291, BC030343, Daglb, Rac1, ENSMUSG00000091351, Bhlha15, Pdap1, Bud31, Zfp655, Gm43625, Wasf3, Gpr12, Gsx1, Flt3, Gm26597, Slc7a1, 2210417A02Rik, Gm15409, ENSMUSG00000108207,
Gm42788, ENSMUSG00000024437, Alox5ap, ENSMUSG00000106674, Stard13, Gng11, Col1a2, Gm43921, Pon2, Dync1i1, ENSMUSG00000093675, Sdhaf3, Gm26774, Gm6578, Tmem168, Cav1, ENSMUSG00000106871, Wasl, Tmem229a, Fscn3, LOC118567373, Mir129-1, Lep, Garin1b, Calu,
ENSMUSG00000104796, Atp6v1f, Ube2h, 1700095J07Rik, 1700012C14Rik, Mest, ENSMUSG00000098260, ENSMUSG00000099073, Gm44296, Gm43800, Mkln1, Mkln1os, Gm43154, Chchd3, Slc23a4, Dgki, Tmem213, Atp6v0a4, Adck2, Ndufb2, Gm16272, Tmem178b, Gm26833, Agk, Ssbp1,
Trbv12-3, Trpv5, ENSMUSG00000107543, Tas2r144, Tcaf2, Zfp777, Rarres2, AI854703, Tmem176a, Tmem176b, Gm7932, Gm44764, Aoc1, Gm43980, Tra2a, Npy, Gsdme, Osbpl3, Mir148a, ENSMUSG00000099068, ENSMUSG00000098536, Hoxa2, Hoxaas2, 5730596B20Rik, Gm29430,
Hoxa4, Hoxa5, Hoxa3, Gm28308, Hoxa7, Mir196b, Evx1, Evx1os, Tax1bp1, Gm43966, Jazf1, Mturn, Gm28402, Mindy4, Kbtbd2, ENSMUSG00000108080, Nt5c3, Vmn1r4, ENSMUSG00000107627, Fam13a, Smarcad1, Mad2l1, Igkv1-131, Eif2ak3, Foxi3,
Rpl19-ps9, Immt, Gm44771, Ggcx, Mat2a, Particl, ENSMUSG00000072999, Tmsb10, Gcfc2, Mrpl19, Gm44202, Gm20383, Eva1a, Gm15864, Pole4, Hk2, Gm32591, Loxl3, Dok1, Gm44287, Mthfd2, Gm43890, Mir6374, Cd207, Tex261,
Exoc6b, Nat8f3, Aak1, 2610306M01Rik, Nfu1, Gkn3, Prokr1, Gp9, Cnbp, ENSMUSG00000107798, Copg1, Gm5577, Gata2, Gm43999, Gm44001, Gm44178, Gm44207, Chchd6, Uroc1, Klf15, Aldh1l1, Gm44105, Gm45218, 4930511E03Rik, Lmod3,
Mitf, ENSMUSG00000088699, ENSMUSG00000107558, ENSMUSG00000107989, Gm43942, Pdzrn3, Sumf1, ENSMUSG00000094189, Setd5, Gt(ROSA)26Sor, Rpusd3, Gm44199, Hrh1, Tamm41, Syn2, ENSMUSG00000097486, Washc2, 9530062K07Rik, Gm23527, Or13a1, Or6d15, Gm18485, Depp1, Tmem72, Gm22882,
Cxcl12, ENSMUSG00000107434, 6820426E19Rik, Lrtm2, Ninj2, Tuba8, Usp18, Slc6a13, Slc6a12, Phc1, 1700063H04Rik, Rimklb, C1rl, Phb2, Emg1, Mir141, Gm29008, Mir200c, Grcc10, Rnu7, Gpr162, ENSMUSG00000055818, Pianp, Iffo1, Scnn1a,
ENSMUSG00000101191, Gm44190, 2310001H17Rik, Gm47861, Tmem52b, Gm44251, Gm17088, Bcl2l14, Lrp6, Gpr19, 2810454H06Rik, Hebp1, Emp1, Grin2b, Gm26653, Plbd1, Pde6h, Gm44106, Eps8, Pik3c2g, ENSMUSG00000087302, Gm15499, Ppfibp1, Ergic2, 4732416N19Rik,
Gm17216, ENSMUSG00000081335, Myadm, Tsen34, Mboat7, Eps8l1, Gm15873, Kmt5c, Isoc2a, Sbk3, Zfp865, 4632433K11Rik, Zfp580, Epn1, ENSMUSG00000109080, Zfp582, Peg3, Usp29, ENSMUSG00000098657, Clcn4, Mir5620, Zfp606, Zscan22, Rps5, Lig1,
Zswim9, Inafm1, Tmem160, Gm29442, Ceacam-ps1, Ceacam9, Dact3, Pnma8b, Mypop, Rsph6a, Gipr, Eml2, Mir330, Polr1g, Ppp1r13l, Gm26852, Trappc6a, Bloc1s3, Ppp1r37, Gm16175, Gm16174, Vmn1r181, Zfp180, Ethe1, Zfp575,
Lypd3, Cd177, Grik5, Pou2f2, Erf, Erich4, Bckdha, Exosc5, Tgfb1, Cyp2s1, Gm46015, ENSMUSG00000084974, Numbl, Shkbp1, Hipk4, Zfp60, Zfp974, Zfp780b, Psmc4, ENSMUSG00000108925, Fbxo27, Lgals7, ENSMUSG00000105563, Gm44632, Zfp382,
Alkbh6, Nfkbid, Hspb6, Proser3, Mir9769, Lin37, Psenen, U2af1l4, Gm49396, Ffar2, Fxyd5, Scn1b, Gm12758, ENSMUSG00000086526, Lsm14a, ENSMUSG00000086184, ENSMUSG00000108732, Gm25922, Cebpa, Slc7a9, Ankrd27, Zfp939, ENSMUSG00000046372, ENSMUSG00000101153, Siglecg,
Zfp175, Ctu1, ENSMUSG00000108783, Klk1b21, Klk1, Acp4, Shank1, Josd2, ENSMUSG00000108322, Gm44646, Pold1, Kcnc3, ENSMUSG00000109491, Gm18256, 2310016G11Rik, Snord35b, Pth2, Ppfia3, Snrnp70, Gys1, Bax, Dhdh, Tulp2, 0610005C13Rik, Spaca4,
Gm45442, Nomo1, Kcnc1, Saal1, Ldha, Uevld, Nav2, Prmt3, Mir6416, Gm44765, Entrep2, 1810049I09Rik, Pcsk6, Gm20684, ENSMUSG00000087834, Mef2a, Pgpep1l, Gm16158, Arrdc4, Gm29683, Gm44946, Nr2f2, B130024G19Rik, ENSMUSG00000109021, Rgma,
A730056A06Rik, ENSMUSG00000108812, Gm30459, Sv2b, 1500012K07Rik, Akap13, Klhl25, Abhd2, Rlbp1, Mesp1, Anpep, Ap3s2, ENSMUSG00000097699, Idh2, Gm45206, Ngrn, Rccd1, Gm44851, Gm44649, Cpeb1, ENSMUSG00000109401, Hdgfl3, Stard5, Gm16638, Gm39043,
Cemip, ENSMUSG00000097016, Gm45174, Ctsc, Gm44996, Prss23, Ankrd42, Gm37008, ENSMUSG00000109268, Kctd14, Ints4, Pak1, Myo7a, Gm44507, Gm45591, Rps3, Snord15a, Kcne3, Coa4, Fam168a, Arhgef17, P2ry2, ENSMUSG00000083121, ENSMUSG00000073985, Il18bp,
Xntrpc, Rnf121, Xndc1, Or52k2, Trim68, Arfip2, ENSMUSG00000089847, Gm45799, Gm22504, Lmo1, Tmem9b, 4930431P19Rik, Tmem41b, Ampd3, B430319F04Rik, ENSMUSG00000109808, Tead1, ENSMUSG00000085945, Gm45355, Pde3b, 4933406I18Rik, Xylt1, Gm45153, Rps15a, Syt17,
Gprc5b, Acsm5, Thumpd1, Rexo5, Eri2, Uqcrc2, Gm45112, ENSMUSG00000053081, Usp31, Chp2, Cacng3, ENSMUSG00000045928, Kdm8, Rabep2, Il27, ENSMUSG00000108382, Gdpd3, Tbx6, Aldoa, Gm18561, Sephs2, Gm44729, Tmem265, Fbxl19, Zfp646,
Kat8, Fus, Itgad, Tgfb1i1, Slc5a2, Tial1, Gm32816, ENSMUSG00000108614, Ate1, Acadsb, Ikzf5, Hmx2, ENSMUSG00000108858, Abraxas2, Gm45397, Inpp5a, Adgra1, Tubgcp2, Caly, Or6f2, Or13a19, Rnh1, Irf7, Muc5b, ENSMUSG00000092536,
Gm19094, Mrpl23, Th, Gm38321, Gm44732, Cdkn1c, Mrgpre, ENSMUSG00000103394, Ccnd1, Gm18210, Pnpla6, Evi5l, Cers4, Vmn2r-ps89, 9530052E02Rik, ENSMUSG00000085573, Col4a1, Col4a2, Rab20, ENSMUSG00000096957, Cars2, Arhgef7, Tex29, Mcf2l, Lamp1,
Slc9d1, Dcun1d2, ENSMUSG00000107742, Grk1, Cdc16, Gm16350, BB014433, Defb39, Gm10060, AY761185, Defb10, Nek5, Ckap2, Thsd1, Mrps31, Gm45453, Ikbkb, Ap3m2, ENSMUSG00000054822, Gpat4, ENSMUSG00000103925, Gins4, Ido2, Gm45237, Fgfr1,
Thap1, ENSMUSG00000097776, Pofut3, Leprotl1, Gm45469, Gm16793, Gm35021, Slc7a2, Fat1, ENSMUSG00000110409, Tlr3, Gm45542, Pdlim3, Ufsp2, Cfap96, Cenpu, Gm45830, ENSMUSG00000110246, Hpgd, ENSMUSG00000110238, Gm45358, Hpf1, Klhl2, Gm25275, Sh2d4a,
Csgalnact1, Lpl, Gm25661, Sugp1, Mau2, Borcs8, Rfxank, ENSMUSG00000079033, Homer3, Pde4c, Mpv17l2, Abhd8, Bst2, Tmem221, Zfp709, Zfp882, Tpm4, Rab8a, Gm16091, Ap1m1, Klf2, Cherp, Med26, Tmem38a, Smim7,
ENSMUSG00000093276, Rasd2, ENSMUSG00000074235, Smad1, Anapc10, Abce1, Ndufb7, Adgre5, Prkaca, Palm3, Il27ra, Rfx1, C330011M18Rik, Zswim4, Yju2b, Ier2, Gadd45gip1, Calr, ENSMUSG00000087685, Mir7069, Syce2, ENSMUSG00000118643, Hook2, Fbxw9, A230103J11Rik,
Gng14, Dhps, Vps35, Orc6, Cbln1, Gm2694, Zfp423, Adcy7, Brd7, Gm45504, Chd9, Gm45464, Gm45666, Crnde, ENSMUSG00000110524, Gm45804, Mir138-2, Slc12a3, Gm15889, Cpne2, Polr2c, Cfap263, Ndrg4, Setd6, Cnot1,
4930513N10Rik, Gm10631, Tk2, Cmtm3, Terb1, Nae1, Ca7, Ciao2b, ENSMUSG00000099465, Phaf1, Hsf4, E2f4, Tmem208, Fbxl9, Tppp3, Atp6v0d1, ENSMUSG00000104168, Pard6a, Acd, Thap11, Nutf2, ENSMUSG00000110586, Slc12a4, Dpep2, Nfatc3,
Slc7a6os, Prmt7, Tango6, Wwp2, Psmd7, Gm38318, Txnl4b, Dhx38, ENSMUSG00000090039, Fcsk, Aars1, Mir1957b, Wdr59, Zfp1, Kars1, Terf2ip, Maf, Hsd17b2, Taf1c, Kcng4, ENSMUSG00000110453, Atp2c2, Cotl1, Cibar2, 1700016A09Rik,
ENSMUSG00000097702, Foxf1, Map1lc3b, ENSMUSG00000077421, Gm45353, Cyba, Gm45743, Vps9d1, Zfp276, Rhou, Abcb10, Agt, Fam89a, Gm45856, Trim67, Sprtn, Exoc8, Kcnk1, Zfp1006, Casp1, Arhgap42, Maml2, Gm47535, 1700019J19Rik, ENSMUSG00000111198,
Med17, Slc36a4, Naalad2, Pin1, Shfl, Gm50491, Eif3g, S1pr2, Atg4d, Dnm2, Tmed1, AB124611, Yipf2, Timm29, Epor, ENSMUSG00000109765, 1810064F22Rik, Zfp809, Zfp599, Gm39307, Anln, Gm48801, Adamts15, Nfrkb, Arhgap32,
Ets1, Gm47775, Kirrel3, Pknox2, Slc37a2, Gm48081, Gm47643, Robo3, Esam, Nrgn, Spa17, Ubash3b, Gm48736, Mir100hg, Mir125b-1, Gm28119, Sc5d, Grik4, Oaf, Gm36799, A030010E16Rik, Mcam, ENSMUSG00000097617, Nherf4, H2ax,
Gm48853, Rps25, Trappc4, Gm47231, Phldb1, Ttc36, Mpzl3, Gm48840, Smim35, Fxyd2, ENSMUSG00000110997, Bace1, Sidt2, Bud13, Rexo2, Gm5617, Rbm7, Tmprss5, Drd2, Plet1, Bco2, Il18, Arhgap20, Arhgap20os, Fdx1,
Ddx10, Mir130c, Acat1, Mir5710, Fbxo22, Nrg4, Tmem266, Gm47175, Lingo1, Scamp2, Cyp1a1, Ubl7, ENSMUSG00000097604, Ccdc33, Islr2, Pml, Insyn1, Nptn, Celf6, Gm49334, Larp6, Tle3, ENSMUSG00000074256, Rplp1, Paqr5,
ENSMUSG00000084540, Gm10653, Skor1, Map2k5, Snapc5, Tipin, Dennd4a, Igdcc4, Igdcc3, ENSMUSG00000111712, Pdcd7, Spg21, Dapk2, Herc1, Fbxl22, Ca12, ENSMUSG00000059237, Gtf2a2, Myo1e, Gm10642, Myzap, Prtg, Gm38215, Wdr72, Scg3,
ENSMUSG00000105435, Hmgcll1, Gm26903, Tinag, ENSMUSG00000098370, Klhl31, Fbxo9, Gsta4, Gm47430, Gm10635, Col12a1, Htr1b, ENSMUSG00000111774, Gm2109, Tpbg, Rwdd2a, Pgm3, Snap91, Ankrd34c, 4930524O08Rik, Adamts7, Plod2, B430319G15Rik, Gm5370, ENSMUSG00000065346,
Gk5, ENSMUSG00000101376, Dzip1l, ENSMUSG00000111258, ENSMUSG00000101287, Slc35g2, Gm36958, Gm47416, Slco2a1, Rab6b, Mir135a-1, ENSMUSG00000086296, Poc1a, Gm29123, Gpr62, Rrp9, Mapkapk3, Hemk1, Cacna2d2, Nprl2, Cyb561d2, Zmynd10, Hyal1, Gm20661, Cdhr4,
4921523L03Rik, Ip6k1, 4930535L15Rik, Iho1, Impdh2, Prkar2a, Col7a1, Pfkfb4, Gm38004, Trex1, ENSMUSG00000025646, Nme6, ENSMUSG00000070282, Gm42775, Pth1r, Lrrfip2, 4930545L08Rik, Pdcd6ip, Dlec1, Myd88, Scn5a, Wdr48, Gm2449, Myrip, Gm15566,
Rpl14, Gm47064, Hhatl, Gm35454, Gm47129, Gm47137, Gm47136, 1110059G10Rik, Kif15, Gm47159, Sacm1l, Fyco1, Clcn5, Flicr, Ppp1r3f, Pim2, Was, Rbm3, Rbm3os, Tbc1d25, Porcn, Ftsj1, Rpgr, Mid1ip1, Bcor,
Med14, Gm14634, Cask, Chst7, Ndufb11, Rbm10, Uba1, Timp1, Dock11, Il13ra1, Slc25a43, Septin6, Rpl39, Cul4b, Thoc2, ENSMUSG00000104879, Stag2, Ocrl, Bcorl1, Ccdc160, ENSMUSG00000087365, Zfp449, Fhl1, Hapstr2, Ids,
Mtm1, F8a, Dusp9, Pnck, Idh3g, Ssr4, L1cam, Avpr2, Mecp2, Flna, Rpl10, Fam3a, Mpp1, ENSMUSG00000082244, ENSMUSG00000088278, Prrg1, Tasl, Mageb7-ps, Pcyt1b, Gspt2, Gm14808, Gdpd2, Il2rg, ENSMUSG00000092463, Ogt,
Cxcr3, Nhsl2, ENSMUSG00000098968, Cited1, Gm14858, Hdac8, ENSMUSG00000081004, Ftx, ENSMUSG00000099126, Nexmif, 5530601H04Rik, Atrx, Atp7a, Taf9b, Tent5d, Trmt2b, BC065397, Rnf128, Col4a5, Gm15031, Apex2, Pfkfb1, Fgd1, Fam120c, A230072E10Rik,
Gm6451, Ribc1, Smc1a, Iqsec2, Gpr143, Gm15159, ENSMUSG00000081222, Cnksr2, Reps2, ENSMUSG00000080394, Gm23786, Syap1, Ca5b, Rab9, Prps2, Gm15261, Hccs, Gm15246
